capg-2 (CAP-G condensin subunit)
Caenorhabditis elegans, GTRD 18.06

Method: at least one ChIP-seq meta-cluster of the factor in the promoter, -1000 to +100 bp from the transcription start site

Bound genes (205):
21ur-13616 21ur-3824 21ur-3995 alg-5 algn-13 arf-6 atg-18 atx-2 B0393.12 B0495.9 bop-1 bra-1 C06A1.9 C06G1.t1 C16C10.4 C17H12.2 C18A11.13 C24F3.2 C24F3.7 C30C11.14 C46F11.4 cct-1 cdc-48.1 cdk-9 cert-1
cogc-2 cpf-2 cyc-2.1 czw-1 dad-1 din-1 dld-1 dnj-11 dpy-23 dvc-1 E04F6.6 ears-2 ecps-1 eef-1A.1 eel-1 eelo-2 egg-5 ekl-4 erfa-3 F09E5.9 F20D12.12 F22E12.9 F26F4.14 F38A5.2 F41H10.3
F44E5.4 F44E5.5 F44E7.17 F44E7.4 F47G6.6 F47G6.t1 F52D10.12 F52D10.7 F54C9.12 F54C9.14 F54D10.5 F54E7.10 F54E7.11 F57B10.17 F59F5.9 fbxb-58 fib-1 ftt-2 gly-7 gtsf-1 H41C03.3 hach-1 haf-6 his-37 his-61
his-62 his-67 his-68 hsp-1 hsp-110 hsp-60 hxk-2 idhg-1 iff-2 ify-1 ima-1 ins-39 ints-4 K01G5.10 K05C4.7 K08F11.7 K09G1.1 K11H12.12 K11H12.13 K11H12.8 K12H4.5 kbp-4 klp-18 lin-53 linc-82
LLC1.120 math-33 mec-6 mig-22 mig-5 mir-354 mir-52 mir-5549 mlcd-1 mog-4 mrg-1 mrpl-39 mrpr-1 mrps-28 mtcu-2 mtss-1 mut-15 ndk-1 nhl-2 nmad-1 npp-8 nra-2 nspc-17 par-2 pck-2
pcrg-1 picd-1 piit-1 plrg-1 pqbp-1.2 R10D12.13 R148.3 rab-18 rbg-3 rde-10 rfc-4 rnf-121 rnp-6 rpl-15 rpl-18A rpl-22 rpl-35 rpl-37A rpl-41.2 rpl-7A rpn-3 rps-12 rps-20 rps-24 rps-27
rps-28 rpsa-1 rtfo-1 sas-5 scc-2 set-21 set-25 set-26 ska-3 sls-2.1 sls-2.4 smg-2 sms-2 spcs-2 spcs-3 spe-39 spn-4 sre-1 swsn-3 syd-2 T27A8.8 tag-340 tasp-1 tba-2 tos-1
tram-1 tre-1 tsr-2 tub-2 unc-85 uncp-18 vha-8 vha-9 W02D3.4 W09C5.12 WBGene00021803 Y116A8C.9 Y17G9B.5 Y18D10A.3 Y22D7AL.10 Y24D9A.10 Y24D9A.9 Y25C1A.8 Y37A1B.332 Y37A1B.333 Y37A1B.335 Y37A1B.336 Y37A1B.337 Y39B6A.43 Y41D4B.4
Y43F8C.22 Y51H4A.939 ZK20.8 ZK20.9 ZK970.10
